Organism: Arabidopsis thaliana
Source: AGRIS AtRegNet (part 3 of 6)

DAP-seq targets, PMID 27203113, continued:
TOC33, AT2G25310, MYB30, AT3G06520, RUG1, PAE1, AT2G19540, AT3G45242, CSLC5, AT2G11410, AT5G02570, AT3G13830, AT1G03400, AT5G54030, AT1G43895, SDT, AT2G02870, AT2G47830, AT1G30250, AT1G07473, AT5G28410, AT1G36030, AT2G16670, AT3G15220, AT1G06137,
AT4G33060, MYB41, AT4G32470, RKL1, AT1G58420, SMC3, AT3G27410, UGP2, AT4G00160, AT4G31030, AT2G06880, AT2G17300, AT2G24440, Rap2.6L, ASP2, AT3G28918, AT2G35820, AT4G28670, AT5G28000, AT5G27037, AT1G63295, SOL1, AT3G48960, BAM4, AT2G27950,
AT1G78500, AT1G04000, AT3G20240, MOS6, TOC132, AT5G16070, EIN2, NTT1, AT1G19430, AT5G05230, AT1G04555, RXF12, AT2G04305, PIP1;4, AT5G40460, AT5G12043, SUVH3, RHS8, RUP2, scpl28, AT4G25310, AT5G22470, AT4G33740, AT5G66710, CLE21,
BRG1, AT1G10120, ROPGEF3, SEU, AT5G45950, AT3G28160, AT1G30920, LGO, AT3G55960, AT2G10605, AT3G01325, XIG, U49.1, AT5G07020, AT1G43030, AT3G09540, AT2G25735, BPS2, AT5G33306, AT3G44710, AT5G55650, AT2G40270, AGL83, AT5G35910, AT5G22160,
AT4G10695, UBP22, AT1G01250, FAD3, AT5G15022, GulLO5, AT5G14995, AT1G68230, AT2G03291, AT1G34320, SDR3, PP2-B5, AT3G30212, LOG6, AT1G61390, AT5G22400, AT3G48208, AT5G43210, PUB14, DCL1, PLDBETA1, AT3G58180, AT1G72720, AT1G55525, AT5G45790,
AT2G26267, UMAMIT46, CB5-B, AT4G08730, AT5G66050, AT2G44940, IMPA-4, RL3, AT4G39040, AT3G31910, AT4G07725, AT2G14910, RL5, AT1G79480, AT1G31310, AT1G61500, CPR1, AT1G19600, AT5G55530, NDB4, NP1, UBC23, AT3G42535, ZCF37, AT2G17920,
AT2G16250, AT2G41050, AT3G11280, AT4G02450, AT4G19370, AGO4, AT4G29100, AT1G48840, PSAO, STP1, KUP5, AT3G11680, CRLK1, AT3G57470, AT5G65274, AT5G52965, AT1G72120, AT2G47310, AT2G24110, AT2G47550, AT4G00350, WIN2, AT2G38970, AT3G20541, AT5G45220,
AT1G75360, AT3G58980, AT2G02410, AT1G64140, AT4G23040, AT3G26610, ATMND1, VIP1, AT3G49790, APO1, AT3G44150, AT5G59760, LACS1, AT1G47340, TBL35, AT1G23340, FMO GS-OX5, AT1G07470, AT2G20298, CLE27, ABCG11, CUC1, AT3G59170, AT3G08610, XTH18,
BSK1, AT3G15670, BGLU6, ATRAD17, AT3G57340, RH36, AT1G64572, S6K2, RR16, PEX19-1, AKINBETA1, AT5G37590, MIR164c, AT5G44060, AT2G24310, AT3G23300, AGG2, AT3G53330, NAC3, AT4G22250, AT5G65340, RCAR3, AT1G16960, AT2G15100, AT1G30740,
AT2G10537, AT1G24600, MYB34, RR5, AT5G42930, WRKY13, AT1G61080, AT3G55650, AT3G21410, AT2G26270, CDL1, AT1G36185, AT5G12150, AT5G63410, AT3G61090, AT3G23172, AT5G52495, TPPD, EMB2759, AT1G28306, AT1G31319, SK14, AT2G23160, AT1G29850, GSTU26,
AT3G02500, EDA31, AT3G11000, AT5G26770, AT1G27020, GASA2, STOP1, RAD23C, CNGC13, AT1G66760, AT3G02910, PSK4, AT1G24250, QC, AT1G02550, AT1G17960, APK, AT4G09790, HMA4, SHP1, LBD7, TRE1, CSD2, AT4G33590, CYP706A1,
AT2G39725, BEE1, AT4G19200, PHS2, AT4G08430, WPP2, AT5G62770, AT5G33075, AT1G24650, AT2G33200, AT5G24155, AT1G05650, AT2G14090, AT5G05657, AT4G15953, UMAMIT25, STP4, AT5G54206, AT3G31420, GA2OX7, AT4G12370, AT1G66480, AT5G28600, AT5G66500, OFP14,
AT3G49950, AT3G29771, AT4G16500, AVA-P1, ABR1, FT, PSAG, CML11, KCS13, LUG, AT3G51890, BOB1, AT1G19990, AT5G01595, AT3G14170, AT3G09440, CYP705A25, AT4G18282, AT3G09505, AT3G28685, MIR822, AT4G08670, PUR ALPHA-1, AT3G16850, AT1G67850,
ERF8, AT3G04970, AT3G10970, AT5G34854, AT1G05910, AT1G20220, AT2G20613, DER1, cPT6, AT1G04090, SIGC, RTFL12, AT2G26780, AT3G42390, AT3G02390, SPL2, AT4G21020, AT5G08650, P1R3, AT1G75920, AT2G23690, NRT2.4, AT1G12070, AT5G03880, AT1G31850,
AT2G27740, AT2G16750, AT5G64341, AT5G46530, AT5G24230, AT3G58290, EMB3012, AT2G43945, SPA3, LCR27, AT4G02465, AT3G46340, MFP1, AT2G02430, AT3G22290, LCR23, GH9A1, AT3G50350, SARK, AT1G61060, MUB6, ELF6, AOP2, AT1G52300, CEP3,
AT2G45220, AT1G45120, AT5G24990, emb1129, AT1G24160, CBL5, AT1G10140, AT3G42713, AT5G29026, AT5G23700, AT1G33110, CSP3, STN7, AT2G06885, AT5G17850, AT4G22430, GH9C3, IP5PII, AT4G16670, AT1G08350, GLIP4, AT1G10890, AT5G49840, NAC073, AT5G56200,
AT2G27870, AT5G62800, AT1G19290, AT3G61950, AT1G70100, CYP79B3, AT1G02380, AT1G75570, AT3G26134, AT3G19320, GA20OX3, AT1G05340, AT4G36970, AT4G36600, AT1G36940, ABCI16, AT1G22430, AT5G08220, AT3G26612, AT2G02103, KAT1, ZF2, AT5G34849, TIL2, AT3G31395,
AT1G43715, AT4G25870, AT2G11040, emb2731, AT5G16040, AT1G57760, AT5G41190, AT3G11420, AT2G18938, PUP6, AT5G18720, AtIPCS2, AT3G54940, EMB3101, AT5G22100, AT2G22420, CIPK2, AT4G04525, MIR407, DEK1, AT4G12240, DRP3A, AT1G15840, AT3G28940, AT4G12830,
AT2G31370, AT5G28350, NSP1, AT1G80440, AT3G11880, AT1G17145, AT3G25610, ISU1, IRX3, PAKRP1, CKS, AT3G17120, AT5G15070, PLA-I{gamma}1, AT5G49465, AT3G60380, AT5G34847, AT4G08151, AT5G59830, CYP71B12, CWINV2, LATE, AT1G79030, MYB0, AT2G35810,
AT1G23350, AT1G17090, DRT102, AT2G03740, TRM18, MIR156c, AT2G42710, AT3G14730, AT3G12345, AT1G47610, AT2G03810, AT3G42550, ZF14, LFY, PAP26, AGD1, AT4G18335, AT3G47130, AT2G35590, AT5G29030, AT5G53144, FBH4, AT3G02030, AT1G02750, AT2G02880,
AT1G33860, AT4G08145, KUF1, AT1G75050, AT2G03972, AT4G29710, AT2G11135, AT5G28400, AT1G55207, PCNA1, bZIP, AT5G48980, SHB, AT1G33835, AT2G23040, AT5G28785, QWRF4, GLR2.3, AT1G57610, SCAR2, EMB1586, AT4G00920, AT4G31490, AT5G02430, AT5G15940,
AT4G32530, HCA2, AT5G40450, AT2G03240, CHR5, AT1G14048, AT4G13960, AT5G08010, AT1G05170, SDE3, AT1G68270, AT2G41620, ATP-PRT2, DGK7, HMG2, AT1G49260, AT2G34240, ARASP, AT1G20690, SWEET14, AT1G37036, AT1G14688, AT5G15750, AT1G28135, AT1G43775,
UMAMIT42, AT2G13090, BLH4, AT3G16840, AT1G55170, AT1G23935, ZCF61, AT5G04610, ATMAP65-6, mtHsc70-1, AT3G59923, AT1G66173, TRM19, AT3G61310, AT4G31830, AT4G11655, AT1G22410, ABCB9, AT1G37000, UPS1, GID1A, XBAT32, AT1G18530, SRC2, AT1G71810,
AT5G15360, AT5G63087, AT3G30722, PUB18, ABCB11, AT4G05595, LCR3, ARPC4, AT2G38152, GTL1, MSRB6, AT3G07500, APRR2, AT1G36622, AT3G21215, AT1G29160, AT5G27530, GGT1, BTS, BARS1, AT4G28940, CXE12, AT2G02680, AT5G67120, AT4G40045,
AT1G14460, AT1G42310, AT4G32870, PDE345, AT2G07530, AT2G40081, BES1, CRU2, PCR2, AT3G46680, AT3G30763, AT1G49790, AT2G33255, AT5G10570, AT2G02210, AT2G47890, AT3G30250, EMB2799, AT5G57200, AT2G19806, FAH1, GPX8, QS, AT2G22790, AT5G59790,
AT4G20460, AT5G15990, AT5G56880, CYP707A2, WOX7, AtSec20, AT3G04040, AT5G03905, AT4G16540, EXT12, CRY1, AT1G68250, AT5G41720, AT1G44790, RPN1A, AT1G77655, AT3G05727, AT3G04470, AT1G60070, AT4G13400, AT3G60700, AT4G29650, NMT2, AT3G30834, AT1G68935,
AT1G68420, AT1G61000, AT2G20453, AT3G21481, AT2G03420, AT1G36060, AT3G62270, AT5G39490, RUP1, AT3G53850, AT4G13455, AT2G40120, AT1G09550, ATU2AF65A, AT5G19240, AT2G36690, AT5G14090, AT4G13100, UBC22, AT4G01455, AT2G13895, AT5G20200, TRY, AT1G35560, JAX1,
HB-1, AT3G03020, AT1G67190, ACT7, AT4G22060, AT5G08750, AT2G42060, AT1G24212, ROPGAP3, AT1G35625, AT5G56840, ATAUX2-11, MAP3KA, NAC048, NHL3, AT1G69860, AT4G36050, GLK2, AT3G01345, DRP4C, EDA10, AT1G28100, AT3G30700, RDM4, CRT1,
LOG4, COBL7, AT4G13780, AT1G52190, UTR6, AT1G33740, AT3G57010, AT3G17950, AT1G29980, STOMAGEN, AT1G30260, NDPK1, AT3G23420, sks17, scpl44, AT3G25720, AT5G44440, AT1G74320, NAKR3, AT1G06880, AT3G50925, GGPS1, AT1G21500, AT5G32975, VIT1,
AT1G09110, AT1G29820, NEK2, UGT71C3, PECT1, ETT, AT1G49930, AT1G32930, AT1G24010, AT5G65925, AT1G11170, SGT1B, MYB90, AT2G47390, AT2G36180, AT1G37037, SNRK2.3, AT4G39170, TPPF, GATL7, PRMT1A, SFC, AT4G17245, RDR2, AT1G63740,
AT3G43750, AT3G47400, GLR2.6, AT2G18860, ALMT1, AT3G05675, AT1G19690, AT5G16700, AT5G19100, HA9, AT3G13350, AT2G34590, AT3G27980, AT2G41550, AT5G23908, AT5G55800, AT1G53633, VAMP725, AT4G11550, AT1G52900, AGD13, AT2G11330, AT3G50610, AT2G16990, RTFL3,
PDV1, AT5G37072, AT2G11522, AT5G59360, PRMT4A, AT1G67645, AT5G19700, AT3G53930, AT5G26150, AT1G13780, AT2G16405, BRH1, AT1G56210, AT1G76780, RECA2, MC8, AT3G42837, HVA22A, J20, CHUP1, AT1G61650, AT2G38610, AT1G35220, MIR165b, AT1G11730,
AT3G11600, AT2G12340, AT5G57720, AT2G25040, AT5G55900, AT5G03640, AT5G47455, HB16, CYCA1;1, AT1G52710, AT3G11210, AT5G35100, AT5G25920, AT1G67650, AT1G74140, HOS1, AT3G04550, DAU2, BZIP9, AT1G35745, AT5G63020, AT3G44050, AT1G56423, BZIP61, AT1G34510,
FUR1, AT3G62890, HAM1, AT1G32280, AT5G26286, AT2G14060, EIN3, IQD3, NIMIN1, AT5G49170, TBL5, AT4G08110, AT5G11970, AT3G25700, AT1G43724, AT2G41980, AT5G10946, RSL4, YLS2, AT3G49832, AT4G08330, AT3G11120, AT3G27360, AT3G08020, AT4G34588,
EMB1241, AT1G42580, PFK3, NF-YA3, AT3G30841, RPE, GONST4, AT1G51290, UBC7, EDA6, AT4G30100, MYB87, AT2G34280, PHL1, FQR1, CCH, HB40, AT1G31440, IAA13, AT5G65470, AT1G44970, AT1G06930, AT5G22620, AT1G50325, UBP20,
AT5G43420, LPLAT1, AT1G58122, AT3G44090, AT2G37478, AT3G10915, AT1G09820, TROL, AT1G19420, AT3G12350, BGLU28, UGT78D2, AT5G61970, AT1G28310, ATOEP16-2, AT1G11960, AT5G35601, AT3G14280, AT1G70900, GDU3, AT1G62421, AT1G59535, AT3G30852, RR20, AT1G20940,
AT3G22022, AT2G05914, MIR166c, UGT89B1, AT4G12980, AT5G09445, VLN2, PBL1, AT1G53560, NF-YA5, AT3G26747, AT2G31140, RFC1, AT1G13310, AT2G26680, AT2G18969, AT5G10190, GC5, AT3G06750, AT2G16895, EDA11, NET1B, AT1G23590, NIA2, FAC1,
SVL3, AT3G04250, MOL1, URH1, AT3G20705, LAX3, BXL2, AT3G49640, AT1G29630, EDA30, AT3G16560, bZIP3, AT2G25970, FLA18, RALFL28, GATL4, AT5G63180, AT5G18540, PRL, ACR10, AT3G46770, MYR2, AT5G37270, QRT2, SKS1,
AT1G69520, AT5G35736, AT1G55750, AT5G52882, PD1, AT3G28770, AT2G05050, AT2G28790, AT3G31360, AT3G48185, AT1G03687, GAF1, AT4G39280, AT1G15160, CLC-D, AT2G05530, AT3G58640, AT4G12150, AT2G37150, AT2G06985, AT3G55640, AT1G37867, AT5G26620, BBX18, AT4G08310,
AT1G63480, AT3G20200, RHD6, AT3G26530, AT1G23270, CO, ML2, COPT4, MYB74, AT5G26080, AT4G15610, ATHB54, BBD1, AT5G37740, Phox4, MUR4, AT4G18070, AT4G12900, AT5G44585, AT4G23520, AT1G58010, AT5G61445, AT3G43240, AT1G49460, AT1G24030,
AT3G27540, AT3G52990, BRU6, AT4G10613, AT3G50651, AT4G39830, WOX11, AT2G42100, AT3G62870, PIN3, AT1G75810, RACK1C_AT, ABCC12, ESB1, ML5, AT4G22280, AT2G04210, GLX2-5, PAH2, AT3G28610, KEG, AT1G51350, AT1G71870, PAO1, AT4G21700,
AT1G25530, AT1G22170, AT1G51380, AT3G47570, EDR1, AT3G53380, G6PD5, ckl7, AT4G20290, AMT1;2, AT2G32340, AT5G45745, MLP329, AT2G18180, FNR2, AT1G63206, AT5G32580, SGR5, AT3G14595, AT4G30250, AT4G06583, CLE5, RKF1, AT1G16520, AT5G01890,
FDM1, AT5G55380, AT5G16940, AT5G08630, LCR82, AT2G03280, AT5G06060, AT4G29980, TRM12, SAP18, AT1G05205, SIRB, PHT1;4, AT4G16745, AT3G54440, UBC14, AT3G43431, AT3G48205, AT5G54145, AT4G09965, AT4G24231, CHX12, CCR1, AT1G42520, AT2G12390,
AT5G43960, SNZ, AT2G07090, AT1G07280, NAR1, AT3G05165, HXK1, AT1G29100, AT1G73850, AT2G36881, AT4G33440, ORP2A, AT1G70380, AT4G17998, bZIP58, AT1G68470, SYTA, AT3G32023, TOPP4, AT2G16360, AT2G03850, AGP7, AT4G23590, CYP91A2, NEK3,
AT5G01365, AT2G19920, GRF4, AT4G22370, GRF8, AT2G23020, D27, AT4G08410, AT5G61330, AT5G26800, AT2G29300, ACS7, AT3G44235, AT2G05230, AT3G07120, AT3G59370, CHR42, BI1, AT1G27580, AT2G04700, ABC1, TGA1, AT3G13650, AT2G32795, MYA2,
AT4G26210, TET8, CYP711A1, sks18, AT3G59460, AT3G50540, AT5G41380, AT1G07710, AT5G28593, SHH2, AT3G26020, AT2G25150, AT1G75717, NUDT12, GC4, AT1G07850, AT1G02760, AT3G62050, COAD, AT2G40310, AT1G30070, AGP4, AT5G03580, AT1G43387, D-CDES,
AT2G37362, VHA-A2, CLE18, AT5G24870, GLU1, AT1G19040, HEXO3, AT4G04730, AT5G56544, BPM2, AT2G22241, AT1G62520, AT3G03240, LHT2, AT5G54661, AT1G67750, HAC2, AT4G37520, SUVH6, SPK1, ABCI20, AT1G56540, AT1G79640, AT4G35270, AT1G35590,
CDPK6, AT3G21920, AT3G45200, AT4G09480, AT5G33000, LNG2, CLE6, PUP19, CIB22, ROPGEF2, NAC2, AT5G23240, GLYR2, AT4G03290, AT1G42700, AT3G29036, AT3G12685, ACO1, AT1G13570, RLK4, HEMG2, PPL1, BGLU33, SCL30, AT1G76994,
NAT7, AT5G45170, RIC4, AT2G23067, TBL42, AT3G30520, ALDH3I1, FIB4, AT5G27750, AT1G12015, AT4G01897, RPL18, FTSH12, MYR1, AT1G32470, AT3G62060, TPS14, AT1G62480, SK1, AT1G29025, HIS4, AT3G16270, MIF2, FLA14, AT2G14690,
TT16, AT5G48270, AT2G34380, AT3G09360, AT3G56880, ALDH6B2, PIP5K1, AT5G58784, AT4G08660, ARF9, AT4G38340, AT3G13662, AT4G20040, AT2G12660, AT2G02700, AT3G59880, UMAMIT15, AT5G38300, AT3G17830, AT2G30960, AT4G15430, AT1G76720, AT1G70420, B73, AT1G75620,
AT1G43730, AT5G51000, ATCES1, AT5G45973, AT5G44306, XCP2, AT5G04810, AT3G27390, PDF1B, AT1G71360, RCE1, AT3G54200, PFK1, CYP704B1, XTH28, AT3G14890, AT5G56310, ATB' DELTA, AT1G28410, CNI1, AGL34, AT3G56430, AT5G19210, emb1579, AT1G42525,
AT3G24250, AT2G19360, AT1G43624, RGF5, AT1G51610, PLR1, AT5G23110, AT5G40600, AT4G37550, DAC, AT4G39235, AT1G51530, EXO70H7, AT5G61412, CNGC18, ACBP2, BETA-OHASE 1, RTFL10, AT5G04650, AT4G25410, AT5G28897, OFP8, LBO1, AT3G09375, AT4G21450,
PEN3, AT5G05650, SULTR3;1, AT4G33560, DUF2, AT4G07662, ATRX, ANTR2, AT3G44370, COX15, AT4G35850, AT1G07070, NEK1, AT1G01115, AT3G03330, AT3G04920, AT1G73210, MEE34, AT5G11140, AT3G25719, AT2G29010, RALFL5, CDF3, AT4G40080, AT3G03550,
AT4G00070, AT2G47250, AT5G28280, AT1G67120, AT5G04880, AT5G38790, MBD9, AT2G22930, AT1G63950, AT2G26390, HSP70, AT4G36840, PP2-B15, AT5G52070, AT3G03790, AT4G18815, AT2G01460, AT2G26440, FKF1, PUB22, MIR167a, RLP46, BIM1, AT5G25410, IQD14,
SMZ, AT4G40050, TRM28, AT3G48390, LHY, AT3G33572, AT3G49800, AT5G52547, FDM5, AT2G17170, AHP4, AT1G64830, AT2G43320, AT1G74130, AT3G22104, AT3G30390, PFD6, AT2G34000, AT3G50376, CYP96A9, WRKY4, TLP18.3, AT3G48940, CARA, AT1G78480,
FKBP15-2, PAP3, TPI, AT2G18876, KAC2, ATSPS4F, AT5G33280, ANN6, AT4G08039, AT1G22980, AT4G18950, UBP13, GMII, CYP716A1, JOSL, AT2G24617, KOB1, AGL56, AT1G61093, ARC5, AT2G33160, COP9, UGT76E2, AT1G04171, AT3G30708,
AT3G24110, AT5G55855, AT5G28176, FRUCT5, AT5G40920, AT5G10310, AT1G01320, ftsh4, FLC, AT4G32370, SQE3, NRT1.1, AT1G20400, TBL32, AT4G09750, AT4G14730, CLE16, AT3G58080, DFB, AT3G29431, MCM5, DRB3, AT4G30990, AT2G06040, RPL10B,
AT4G14096, FKBP13, AT1G18810, PHO1;H1, NAC083, AT5G18330, AT5G47950, JAL34, AT5G48790, AT2G17150, AT1G79420, AT5G49850, AT1G30470, EPC1, BIG, DAR6, AT5G01390, AT5G40316, PMEPCRA, Toc90, AT3G17290, RABH1d, AT4G19630, LCR2, AT1G24265,
RCD1, AT5G44470, AT1G44382, SHN1, AT3G10460, AT3G31915, AT1G47670, AT1G04790, AT1G21660, AT4G08945, AT5G28698, AT5G39410, APA1, VGDH2, AT1G59630, AT5G48020, SOX, AT3G14100, CYP76C5, RGLG2, AAR3, AT5G57040, MAG1, AtMT4a, AT5G61300,
ACA6, AT4G34560, AT4G06688, AT5G14700, AT1G72500, LPPbeta, AT3G58770, AT4G02930, AT4G18220, AT5G43680, AT2G27320, AT1G18440, TOPP1, AGL15, AT4G36370, WRKY39, AT5G07980, AT3G30685, AT3G63050, AT1G15620, AT4G21780, AT5G26640, AT1G48870, AT1G55260, AT5G29033,
AT1G53220, AT4G11160, AT5G49700, AT5G57500, AT1G48598, AT2G35840, CYCA1;2, AT4G17098, HAT3, AT4G33960, AT3G07350, AT5G66817, AT2G21045, AT1G61170, AT4G19460, AT2G27229, AT5G03130, AT2G20350, BAS, PHV, ACHT3, AT4G10230, UPI, AT2G20625, AT2G21420,
YUC4, MEE5, AT1G18770, AT5G16030, CP31B, ZFN1, AT3G14395, ARLA1C, AT3G06840, AT1G57530, AT1G77660, AT2G13510, AT3G13600, SCPL49, AT4G24730, AT1G47405, AT4G37530, VEL3, AT1G03440, AT3G50755, AT1G32740, CR4, AT3G09970, AT4G08170, AT3G02770,
NIT2, MYB28, AT1G28500, RAB1A, AT5G65000, AT1G49170, XTH29, AT2G23720, AT1G69910, AT4G38825, AT2G21680, AT1G16500, AT1G60640, AT5G46890, AT4G20810, AT5G05190, MEE15, MUG1, CCP2, CYP710A3, AT1G75295, FED A, bZIP1, ARFA1B, AT5G41450,
AT2G15270, AT3G12320, CPL3, AT3G53560, AT2G17320, EP3, AT4G31260, MIOX5, SIRANBP, FBW2, AT1G78922, AT1G70990, AT3G14840, AT4G01990, DML1, EXO70F1, AT3G32910, AT4G17360, AT2G39710, AT3G48510, AT2G35612, AT2G23700, PRK, AT4G03480, AT1G78060,
DOGT1, AT2G24020, AT3G46800, SAC51, AT3G58590, AT1G37020, AT1G44085, PUP11, AT1G52310, AT5G45920, AT3G43580, AT2G11240, CLT1, AT2G16560, AT2G02520, AT2G17442, AT4G15680, AT3G62930, AP3, AT1G21480, JMJ14, LCR40, AT3G10760, AT3G50050, MOS11,
AT3G51620, AT3G07010, AT1G65690, Prx37, GPAT1, TAS3b, AT5G28630, AT1G22600, AT3G19540, GAMMA CA2, AT1G31875, MAF1, RIP5, NIT3, AT2G10970, ACS5, AT1G66360, AT1G06690, AT3G20380, RHF2A, AT1G31780, KEA1, AT4G36860, MFDX1, AT5G59000,
AT5G10580, AT3G59300, CYP714A2, AT1G67590, PAO5, AT5G62130, TGG1, CAF1, AT1G59850, AT4G22900, MYB109, AT5G54569, AT1G65541, WRKY59, AT5G43150, IDD11, AT5G64816, AT5G03750, AT5G16590, YSL8, AT1G28190, MIR166d, MYB108, AT5G48360, ABCI14,
scpl22, SUC5, AT4G38780, CMPG1, WLIM2b, AT1G10850, AT5G46550, KLCR2, AT1G71015, ABCG5, AT1G27620, AT3G57680, ATL43, AT1G21651, NAC044, AT1G48745, AT5G15870, AT1G16760, AT1G13750, AT4G12360, AT4G21640, AT1G42852, AT2G14730, AT1G11670, ARF20,
AT4G25610, RIN1, AT1G68410, MYB27, AT3G57030, AT4G39520, AT3G28923, AT5G55620, SADHU3-2, AT4G14370, AT4G28775, IQD30, AT4G16550, AKRP, SHV2, AT5G40910, AT5G03490, GLR3.4, AT5G64342, AT3G44810, A/N-InvC, AT4G09160, AGL24, AT5G61570, AT1G70740,
AT1G62880, AT5G37478, AT2G36026, AT4G33180, AGC2-1, AT4G12090, AT2G36320, AT2G39415, CLC-C, MAD1, MIR397a, AT2G11005, AT4G21260, HO4, NRPB3, VAD1, AT2G29770, AT3G29638, AT5G22990, AT2G30380, PRPS20, AT1G22180, AT5G05965, CYP706A5, AT1G02650,
sks5, FMO GS-OX3, AT5G23910, AT4G18810, AT4G09770, AT2G05700, AT1G79710, AT1G47495, AT5G50310, AT5G17073, AT1G22010, AT1G27290, AT3G52055, AT2G40990, AT5G41050, MIR169b, AT3G43571, AT1G72175, emb2171, AT3G59730, AT2G14840, GLR2.4, RR2, AT4G14305, AT3G02160,
AT1G53282, AT2G04090, AT3G13770, MSL5, AT4G06700, AT3G25750, AT4G09500, AT5G64395, AT5G22610, AT1G13200, FRU, AT5G02220, AT2G06973, WRKY27, AT1G08800, AT5G34882, AT5G46220, IQD6, AT2G35200, AT1G67623, AT5G28580, ACT9, AT1G04445, AT2G29995, AT5G05570,
TTA1, IQD16, AT2G05025, UMAMIT28, AT4G17690, AT2G22460, RBL6, FBA4, AT1G68080, AT3G30840, SPL4, AT2G47150, AT2G15910, GRP2, HUA2, AT1G06840, AT2G10614, AT2G06025, AT5G43066, AT2G16592, PBS1, AT3G24542, AT2G03955, AT5G21940, sks12,
AT2G36480, AT3G51870, AT5G53440, NAF1, AT3G07820, AT5G38210, LCR48, AT4G34770, CCB3, SHM2, RBX1, AT4G13840, AT5G06570, MYB3R2, VPS26A, AT1G76240, NUB1, AT3G15420, AT5G11242, AT5G23989, AT1G03040, AT5G57340, RIP3, AT5G26840, AT1G55430,
CDKB1;2, PETE1, LAC5, AT5G28890, AT1G78940, ABCC10, BOA, AT1G14580, AT1G44020, AT2G14830, MYB70, CYP708A2, CDC45, TBL11, AT1G49920, AT4G23340, AT5G65590, KNAT2, RR18, PRA1.B6, RHD1, AT2G46600, AT1G17640, AT5G28090, AT2G01210,
HDG7, YAB5, LUP1, AT2G28870, AT5G66816, AT1G11940, AT1G61890, AT1G24792, AT4G07696, AT5G59390, AT1G74630, AT3G32043, AGP2, emb1067, AT5G63135, AT1G42490, NF-YA6, AT1G18070, DAR3, AT4G02660, FAR8, AT1G02890, AT3G06340, AT1G63420, BUBR1,
UBP1A, PNP-A, AT5G60160, PRA1.G2, AT4G38052, GSL03, FBS4, IQD23, NRT2.2, AT4G33230, AT1G51020, GPAT3, ACR7, ALMT9, AT2G40640, PEN1, AT4G32250, AT1G05520, AT4G07540, SADHU3-1, AT3G42060, AT5G17750, PI, AT5G63060, AT2G38090,
NAC014, AT1G67000, AT2G19050, PA200, MIR167c, AT4G20840, AT3G04860, AT1G09320, APC3, AT3G26370, AT4G26940, AT4G09170, PERK3, AT1G78140, AT2G41810, AT4G33120, ARF11, AT5G39770, CLE4, AT1G68660, AT3G17340, AT3G58110, GH3.9, AT4G08275, AT5G47940,
AT3G17940, NAC045, AT2G40450, AT5G24810, IQD1, MAC3A, SNL6, AT2G25312, TYRDC, AT5G09461, AT5G64855, TRO, AT2G05400, AT2G28010, AT3G10880, AT5G64030, AT2G41745, AT1G48800, AT3G05470, RWA1, AT4G22545, AT2G12470, AT2G39260, COBL2, AT5G66310,
AT4G39810, CBF4, AT2G24250, UGP3, AT2G15950, GRP16, DTA2, AT1G76140, AT1G52320, AT2G27402, AT3G13500, AT3G56510, AGL82, BB, TRN2, AT5G54720, RDM1, MSH3, MIR405d, KCS12, AT4G39420, TOC75-IV, AT2G15830, AT1G79060, AT5G27930,
CP1, AT1G50800, AT5G28145, AT1G28510, AT1G72430, AT1G11220, GL3, AT1G54575, RIF10, AT3G48770, GPDHp, MEE22, AT4G19930, AT4G18030, AT2G47710, AT3G06770, AT3G18280, GLN1.3, AT3G33005, AT3G48070, SFH3, MIRO1, AT5G58370, AT2G31985, AT2G30350,
AT2G01580, HSP81-2, IRX9-L, ELP1, AT3G44704, AT4G21420, AT5G15190, AT1G45332, AT1G05120, AT4G19400, AT4G34320, XGD1, AT1G15760, SPS1F, AT1G49960, TMN1, AT3G51950, AT1G34050, ENDO5, AT5G13225, VTE5, AT1G17390, AT3G32164, AT2G26695, AT3G28780,
AT1G10657, AT1G23390, NMT1, AT4G29680, AT2G04260, AT5G44760, AT5G39480, AT1G72420, AT2G23300, CUL3, AT4G01590, emb2726, AT2G19300, AT1G36880, AT5G18460, AT4G10740, AT4G26550, AT4G08347, TBL9, LCB2, AT1G15175, AT5G28469, AT3G60150, HAB2, RALFL29,
UBC17, PETC, TRM14, AT5G47700, AT1G51750, AT2G27650, AT2G18750, AT2G28390, AT1G60680, AT2G16019, AT4G10845, AT5G57785, SKIP6, BBX29, AT5G02760, AT2G44970, AT4G02120, AT1G32390, ACC1, AT5G15300, AT4G15700, AT2G13900, CYCD3;1, AT4G08650, ZCF125,
AT1G43060, AT1G60520, AT5G17830, AT3G55020, LCR63, AT5G14160, NAC071, AT2G46930, AT4G23580, AT3G19410, AT5G35120, TOP1ALPHA, AT4G22310, SAG13, AT2G03100, AT4G19633, BIGYIN, AT5G17460, AT1G62120, MEF1, AT1G62863, AT1G77855, IDD12, AT2G24950, AT3G20966,
AT3G01750, AT3G62900, AT3G43826, P4H5, EXO70H5, AT1G80831, AT2G18770, AT2G03930, NPQ4, HIPP21, AT2G43235, AGP27, AT5G15254, AT4G11870, ATX1, ABCA7, VSR5, AT5G48860, AT4G04960, AT1G47655, HSFA7A, PERK14, PIRL5, AT4G32960, AT3G29805,
AGL41, SMP2, AT4G11940, AT2G24830, AT4G28005, AT3G30570, EMB3108, AT5G39540, AT1G35333, AT5G23680, HB2, AT1G35700, AT2G35760, TTG2, AT1G19010, AT1G44030, AT4G35080, SEOR1, AT1G47940, LETM1, MP, CYP89A2, AT2G33550, TT8, AUG7,
AT2G02570, AAPT1, CYCB2;2, AT5G57625, AT1G15190, FAP1, AT5G33330, AT2G26230, ARV1, AT1G20360, NAC057, AT2G19160, AT5G56975, IDN2, U2.7, AT2G39870, AT2G16380, AT5G22210, AT5G22600, AT2G20816, AT4G04925, GRXS13, AT3G44160, AT5G46910, GLTP3,
AT2G04460, AT5G05795, AT2G28480, AT5G07152, TET7, AT5G32037, AT1G04030, GATL3, AT1G51410, AT5G22070, BGLU46, ARP4A, AT3G08820, AT4G13530, AT3G50720, AT5G42570, AT5G64190, CLE2, AT4G33870, AT2G44065, CSN5A, AT5G42635, AT2G40233, AT4G21745, EFS,
ERF14, TRM21, NFU3, AT4G01865, AT1G77150, AT2G07160, AT1G70480, SBP2, AT4G20770, AT5G35760, AT5G06110, RLP56, AT3G11673, ABCG24, SFR6, AT1G14090, ACD2, SPHK2, AT4G19180, HMGB5, AT1G51175, AT2G10205, AT1G11820, CYP76C3, ANL2,
SEC3B, AT5G38260, AT1G26911, RABA2c, AT1G54790, J2, NdhT, AT1G04880, AT1G24320, BEH3, AT2G16540, AT2G43230, AT4G16330, XTH33, RDUF1, AT2G31335, AT1G35537, AT3G55860, LEJ2, AT2G32060, AT3G48346, POLD4, SCRL21, AT5G40290, AT4G32330,
UMAMIT23, AT3G05570, AT3G43220, AT2G26190, GC6, AT1G67160, AT1G33930, AT3G06435, ARA1, CPK34, CRY3, AT5G37530, AT3G15470, TRZ4, AT2G13118, AT3G32047, COBL1, AT5G35413, AT1G42650, AT4G14819, AT5G67640, AT3G51250, AT5G17960, RAP2.4, MSH5,
AT5G46270, AT5G42905, AT1G73380, HXK2, AT5G08350, AT1G32360, AT5G53320, AT5G35965, ENODL14, MAN1, AT3G06450, RUB3, TLP7, RPA70B, AT4G13160, AT4G26701, AT1G47705, GSTU13, MIR157a, AT4G04405, AT4G28915, AT3G28958, AT2G38680, AT4G21895, AT1G61550,
AT3G62820, AT5G23575, AT3G15430, LON4, AT5G12900, HDA6, SAC3B, AT5G40620, EMB2785, AT2G23834, AT1G17744, PDF2.5, HAC4, SYN4, AT4G11320, CYP72C1, AT5G24915, AT3G28280, LAG13, MTO2, AT4G28400, ICL, AT5G53592, AT2G22941, AT2G12910,
AT3G44960, AT4G32920, AT4G21360, AT4G02320, AT5G10350, FC2, AT2G01680, AT1G12990, AT3G47630, AT1G51970, AT5G10290, PLP3a, AT3G19663, MYB22, AT2G25770, MYB21, AT4G28420, AT3G43123, AT2G46630, AT4G08596, AT5G29550, AT3G43850, AT4G01490, AT4G23930, AT5G38035,
AGL16, AT4G20220, AT3G27040, OBF5, AK-HSDH II, AUF1, AT1G11070, bZIP4, AT3G13370, AT5G60400, CEL3, AT5G53490, AAE11, AT1G15090, HSD2, AT1G52350, AT1G20120, AT4G21870, MYB3, AT3G62560, AT4G19380, AT3G55940, B ALPHA, AT1G23100, AT1G23910,
ZFN3, AT3G01710, AT3G30819, RUXF, CLC-A, AT1G50120, AT1G36650, AT1G31210, ADSS, UXS3, SK11, XTH15, AT1G06475, AT2G36440, AT3G16530, HDG4, AT1G74410, AT3G04350, AT2G33170, AT4G05616, AT1G79740, AT2G21300, AT5G22860, RBCS1A, AT5G03430,
AT2G32885, FRS12, AT2G40925, SYP112, AT4G33150, AT5G64780, EICBP.B, AT1G63830, AT5G42760, AT1G36660, AT4G11200, CDKB2;2, SPX4, AT1G77540, AT2G42190, AT4G00560, AT1G49245, AT1G68500, iPGAM1, PME3, PGRL1B, AT5G12460, AT3G05937, AT1G68905, BZO2H1

Transcription factor: DOF4.5 (AT4G21080)
